Gene list: cellular response to nitrogen compound
Species: Homo sapiens
Database: Harmonizome dataset GO Biological Process Annotations 2015
Description: Any process that results in a change in state or activity of a cell (in terms of movement, secretion, enzyme production, gene expression, etc.) as a result of a nitrogen compound stimulus. (Gene Ontology, GO_1901699)
Link: http://amigo.geneontology.org/amigo/term/GO:1901699
Set type: biological process

Genes (320):
GNB3, COL6A1, CRHBP, SOD1, BRCA1, WNT1, GPLD1, TBC1D4, HCK, STC1, ENPP1, PAX6, SSTR4, CDH1, CTNNB1, HDAC5, LYN, IRF3, RELA, CYBA, AQP9, TRIB3, SIRT2, OPRM1, DDC,
KLF3, RRAGB, KLF2, STAR, DRD1, MAVS, FGR, MSX1, UBR1, SLC5A5, ARHGEF2, MMP3, KCNJ11, GLP1R, MAS1, AOC1, HTR1B, SELENOS, GNG5, PCSK9, THBS1, RYR3, SFTPC, SOX9, KLF11,
USF1, ABL1, WDTC1, MDM2, C2CD5, SSTR2, ACSL6, SLC38A9, NFKB1, ADCY5, IGFBP5, SLC6A4, LAMTOR5, ATRX, KLF15, CFTR, GNG2, KCNQ1, PRKAR1B, AKT2, SLC18A2, CSK, CRH, ITPR2, CPEB2,
RIPK2, VAMP2, GCG, RALB, GABRB2, STING1, APOBEC1, PARP1, APEX1, TH, RYR2, CPEB4, HCN3, ATP2B4, TRPV1, IRS2, LRRK2, PRKACB, EGFR, RAPGEF1, PPAT, SSTR1, GSTM2, MMP2, RAB8A,
GLP2R, PTGS2, KLF5, APRT, DNMT3B, NEURL1, CPEB3, CRHR2, HDAC9, KCNC2, HSP90B1, RAP1A, PDPK1, MYO5A, HCN1, MAX, SLC9A1, MGARP, GNG3, LCK, BDNF, RRAGA, IPO5, RYR1, PRKAR2A,
UBR2, KLF4, GNG10, RAB10, ICAM1, PDE4B, RAD51, TLR3, LAMTOR4, ADCY1, ADCY8, CAPN2, ARG1, EGR2, GABRB1, AQP8, TNF, INSR, SNCA, SOCS1, GNG11, NTRK1, NR1H4, RPTOR, IFNB1,
MAPK8, GNRHR, CHEK1, LPIN1, P2RX4, NOD2, PKLR, DMTN, ADCY4, RHOQ, PIK3R1, APLP1, SRC, COL4A1, SLC34A1, CCL2, DNMT1, NSMF, BAD, CGAS, GPR173, GNB1, GNB2, RAB8B, GNG7,
SSTR5, WT1, PRKACG, COL5A2, NOX4, KCNE1, CRHR1, PLA2G1B, EGR3, PPARG, GNG4, PAK1, AKAP9, GFPT1, PIK3R2, BCL2L1, COL16A1, PRKACA, MEF2C, ADCY6, CDK2, TNFSF4, SFRP1, LAMTOR3, UROS,
GABRG2, WNT10B, PDE3A, GPER1, RAPGEF2, CAMP, ADCY2, COL1A2, CPEB1, SLC26A6, UMODL1, HRH1, INPP5K, ASS1, GNB4, SLC8A1, RAB12, SLC2A4, AANAT, AIF1, JUP, COL3A1, HCN2, GPD1, PRKAR2B,
GABRA1, AQP1, YWHAG, POR, PDGFC, HCN4, LAMTOR2, KAT2B, SLC25A33, UCP2, SLIT2, PPARGC1A, UBE2B, PRKAR1A, XBP1, PRKDC, RAP1B, CYP11A1, COL1A1, BLM, SLC8A3, CPS1, PDE2A, GHSR, SPIDR,
KLF1, INHBB, DIAPH1, GCGR, EGR4, TRAF2, ADCY9, IL1RN, PDGFD, LAMTOR1, GABRB3, DPEP1, GCK, PDE3B, SLC26A3, GNG13, ADCY3, IFIT1, EGR1, CTNNA1, SSH1, PRKCI, GSK3A, DENND4C, GNG8,
GNG12, FOXO1, ZEB1, ADCY7, RAB31, PDGFRA, PRKN, MUL1, STAT1, MAP3K5, DNMT3A, RRAGD, PDE4D, ADIPOQ, CASQ2, PPP1R9B, SSTR3, IRS1, CAV1, EDN1, RAB13, PDXP, TREM2, SORBS1, GOT1,
CEBPB, GHRHR, DRD5, FER, P2RY11, SH3BP4, MT3, AKT1, RRAGC, BLK, FYN, RAPGEF3, KLF10, CAPN10, MTUS1, YES1, STAT6, TLR2, NKX6-1, AKAP6
